hyperphosphorylated
Homo sapiens, Harmonizome dataset Phosphosite Textmining Biological Term Annotations

Set type: biological term
Association: protein-biological term associations by occurrence of biological term in abstracts of publications describing phosphosite on protein
Measurement: association by text-mining

Genes (138):
- AKT1 (AKT serine/threonine kinase 1)
- APP (amyloid beta precursor protein)
- ARAP3 (ArfGAP with RhoGAP domain, ankyrin repeat and PH domain 3)
- ARHGAP12 (Rho GTPase activating protein 12)
- ARHGAP42 (Rho GTPase activating protein 42)
- ATF1 (activating transcription factor 1)
- ATM (ATM serine/threonine kinase)
- ATR (ATR checkpoint kinase)
- BANF1 (barrier to autointegration nuclear assembly factor 1)
- BARD1 (BRCA1 associated RING domain 1)
- BCL10 (BCL10 immune signaling adaptor)
- BRAF (B-Raf proto-oncogene, serine/threonine kinase)
- BRCA1 (BRCA1 DNA repair associated)
- BRCA2 (BRCA2 DNA repair associated)
- BUB1B (BUB1 mitotic checkpoint serine/threonine kinase B)
- CDC20 (cell division cycle 20)
- CDK1 (cyclin dependent kinase 1)
- CDK2 (cyclin dependent kinase 2)
- CDK5 (cyclin dependent kinase 5)
- CDK7 (cyclin dependent kinase 7)
- CDK9 (cyclin dependent kinase 9)
- CERT1 (ceramide transporter 1)
- CHEK1 (checkpoint kinase 1)
- CHEK2 (checkpoint kinase 2)
- CLOCK (clock circadian regulator)
- CREB1 (cAMP responsive element binding protein 1)
- CSK (C-terminal Src kinase)
- CSNK2B (casein kinase 2 beta)
- CTNND1 (catenin delta 1)
- CTNND2 (catenin delta 2)
- CTTN (cortactin)
- DCLRE1C (DNA cross-link repair 1C)
- DLG1 (discs large MAGUK scaffold protein 1)
- DOK1 (docking protein 1)
- DPYSL2 (dihydropyrimidinase like 2)
- DPYSL3 (dihydropyrimidinase like 3)
- EEF1D (eukaryotic translation elongation factor 1 delta)
- EEF2 (eukaryotic translation elongation factor 2)
- EIF2B5 (eukaryotic translation initiation factor 2B subunit epsilon)
- EIF2S1 (eukaryotic translation initiation factor 2 subunit alpha)
- EIF4EBP1 (eukaryotic translation initiation factor 4E binding protein 1)
- ELK1 (ETS transcription factor ELK1)
- EPHA3 (EPH receptor A3)
- EPHA4 (EPH receptor A4)
- EPHA5 (EPH receptor A5)
- ERF (ETS2 repressor factor)
- ESR1 (estrogen receptor 1)
- ETV6 (ETS variant transcription factor 6)
- FANCM (FA complementation group M)
- FER (FER tyrosine kinase)
- FLT3 (fms related receptor tyrosine kinase 3)
- FYN (FYN proto-oncogene, Src family tyrosine kinase)
- GSK3A (glycogen synthase kinase 3 alpha)
- GSK3B (glycogen synthase kinase 3 beta)
- GTF2I (general transcription factor IIi)
- GYS1 (glycogen synthase 1)
- H1-5 (H1.5 linker histone, cluster member)
- H2AX (H2A.X variant histone)
- IGF1R (insulin like growth factor 1 receptor)
- INSR (insulin receptor)
- JUN (Jun proto-oncogene, AP-1 transcription factor subunit)
- KRT18 (keratin 18)
- KRT19 (keratin 19)
- KRT20 (keratin 20)
- KRT8 (keratin 8)
- LCK (LCK proto-oncogene, Src family tyrosine kinase)
- LIG1 (DNA ligase 1)
- LMTK1 (lemur tail kinase 1)
- LPP (LIM domain containing preferred translocation partner in lipoma)
- MAPK1 (mitogen-activated protein kinase 1)
- MAPK14 (mitogen-activated protein kinase 14)
- MAPK3 (mitogen-activated protein kinase 3)
- MAPK6 (mitogen-activated protein kinase 6)
- MAPK8 (mitogen-activated protein kinase 8)
- MAPK9 (mitogen-activated protein kinase 9)
- MAPKAPK2 (MAPK activated protein kinase 2)
- MAPT (microtubule associated protein tau)
- MARK2 (microtubule affinity regulating kinase 2)
- MDM2 (MDM2 proto-oncogene)
- MEGF10 (multiple EGF like domains 10)
- MTOR (mechanistic target of rapamycin kinase)
- MYB (MYB proto-oncogene, transcription factor)
- MYC (MYC proto-oncogene, bHLH transcription factor)
- MYOD1 (myogenic differentiation 1)
- NBN (nibrin)
- NF2 (NF2, moesin-ezrin-radixin like (MERLIN) tumor suppressor)
- NR3C1 (nuclear receptor subfamily 3 group C member 1)
- NUP210 (nucleoporin 210)
- PAG1 (phosphoprotein membrane anchor with glycosphingolipid microdomains 1)
- PDGFRB (platelet derived growth factor receptor beta)
- PELP1 (proline, glutamate and leucine rich protein 1)
- PGR (progesterone receptor)
- PLCG1 (phospholipase C gamma 1)
- PLN (phospholamban)
- PODXL (podocalyxin like)
- POLR2A (RNA polymerase II subunit A)
- POU2F1 (POU class 2 homeobox 1)
- PPARG (peroxisome proliferator activated receptor gamma)
- PPP1R3F (protein phosphatase 1 regulatory subunit 3F)
- PPP2CA (protein phosphatase 2 catalytic subunit alpha)
- PTK2 (protein tyrosine kinase 2)
- PXN (paxillin)
- PYGB (glycogen phosphorylase B)
- RAD17 (RAD17 checkpoint clamp loader component)
- RB1 (RB transcriptional corepressor 1)
- RBBP8 (RB binding protein 8, endonuclease)
- RBL2 (RB transcriptional corepressor like 2)
- RIOK2 (RIO kinase 2)
- RPA2 (replication protein A2)
- RPS6 (ribosomal protein S6)
- RPS6KB1 (ribosomal protein S6 kinase B1)
- RXRA (retinoid X receptor alpha)
- RYR2 (ryanodine receptor 2)
- SAMHD1 (SAM and HD domain containing deoxynucleoside triphosphate triphosphohydrolase 1)
- SH3PXD2A (SH3 and PX domains 2A)
- SHC1 (SHC adaptor protein 1)
- SLC14A2 (solute carrier family 14 member 2)
- SMC1A (structural maintenance of chromosomes 1A)
- SNCA (synuclein alpha)
- SRC (SRC proto-oncogene, non-receptor tyrosine kinase)
- SREBF1 (sterol regulatory element binding transcription factor 1)
- STAT5A (signal transducer and activator of transcription 5A)
- STOML2 (stomatin like 2)
- TARDBP (TAR DNA binding protein)
- TJP1 (tight junction protein 1)
- TOP1 (DNA topoisomerase I)
- TOPBP1 (DNA topoisomerase II binding protein 1)
- TP53 (tumor protein p53)
- TP53BP1 (tumor protein p53 binding protein 1)
- TTK (TTK protein kinase)
- TTN (titin)
- UBE2I (ubiquitin conjugating enzyme E2 I)
- UPF1 (UPF1 RNA helicase and ATPase)
- VAV3 (vav guanine nucleotide exchange factor 3)
- VDR (vitamin D receptor)
- VIM (vimentin)
- YAP1 (Yes1 associated transcriptional regulator)
- ZFP36 (ZFP36 zinc finger CCCH-type)
